Organism: Bacillus subtilis 168
Source: iModulonDB, dataset nicolas
Method: independent component analysis of an RNA expression compendium
Expression variance explained: 0.63%

Member genes:
- glpQ (BSU_02130): glycerolphosphate diester phosphodiesterase [Energy production and conversion]
- phoD (BSU_02620): phosphodiesterase/alkaline phosphatase [Inorganic ion transport and metabolism]
- ydhF (BSU_05730): unknown [Function unknown]
- phoB (BSU_05740): alkaline phosphatase III, heptaprenylglyceryl phosphate processing phosphatase [Inorganic ion transport and metabolism]
- phoA (BSU_09410): alkaline phosphatase A
- ykoL (BSU_13330): unknown [Function unknown]
- pstBB (BSU_24950): phosphate [SW|ABC transporter] (ATP-binding protein) [Inorganic ion transport and metabolism]
- pstBA (BSU_24960): phosphate [SW|ABC transporter] (ATP-binding protein)
- pstA (BSU_24970): phosphate [SW|ABC transporter] (permease) [Inorganic ion transport and metabolism]
- pstC (BSU_24980): phosphate [SW|ABC transporter] (permease) [Inorganic ion transport and metabolism]
- pstS (BSU_24990): phosphate [SW|ABC transporter] (binding protein) [Inorganic ion transport and metabolism]
- pipA (new_2840767_2840964_c): independent transcript
- tuaH (BSU_35540): sugar transferase [Cell wall/membrane/envelope biogenesis]
- tuaG (BSU_35550): sugar transferase [Cell wall/membrane/envelope biogenesis]
- tuaF (BSU_35560): unknown [Cell wall/membrane/envelope biogenesis]
- tuaE (BSU_35570): unknown [Cell wall/membrane/envelope biogenesis]
- S1361 (new_3654055_3654138_c): intergenic region
- tuaD (BSU_35580): UDP glucose 6-dehydrogenase
- tuaC (BSU_35590): sugar transferase [Carbohydrate transport and metabolism]
- tuaB (BSU_35600): unknown [Function unknown]
- tuaA/1 (BSU_35609): lipid carrier sugar transferase
- tuaA/2 (BSU_35610): lipid carrier sugar transferase

iModulon: PhoP-2 – Phosphate Limitation 2 iModulon
Regulator: PhoP  and  SigA
Function: Degradation of wall teichoic acid to salvage phosphate, synthesis of teichuronic acid to replace wall, high-affinity phosphate uptake.
Category: Elements
Overlap with the known regulon: precision 95%, recall 30%
